SPIC (Spi-C transcription factor)
Homo sapiens, ChEA3 tissue library, adipose

Content: genes co-expressed with the factor in samples of this tissue

Co-expressed genes (300):
RP11-272G22.1, AP000567.27, RP1-37N7.6, RP11-131J4.12, IGKV3-31, CDY10P, RP11-266I3.9, TAF9P1, TAF9P2, RP11-143N13.3, RP11-335M9.1, DAZ2, RP11-643N23.2, TAAR7P, OR4N4, GLT6D1, RP11-29A2.1, RP11-357E16.1, RP11-129I12.3, RP11-496I2.8, OR5AC4P, ZCCHC13, DEFB105A, SLC5A4P1, HMGB1P25,
B4GALNT2P1, RP11-137P24.5, RCC2P2, RP11-345P4.11, HSPE1P24, OFD1P11Y, GAPDHP17, RP11-59E19.3, BPY2DP, RNASE12, MARK2P12, AC006366.3, RP11-393K12.4, CTD-2345H1.1, GEMIN8P2, RP11-864N7.1, RP11-684B2.5, AC138517.5, RP11-680G24.1, RP11-467M13.2, RP11-556I14.3, FUNDC2P3, RP3-416J7.1, MARK2P10, RFKP2,
AC087163.3, AC078899.4, C2orf69P2, AC144838.2, CUX2P1, LL22NC03-30E12.13, RP1-8B22.2, GPM6BP3, RP4-668E10.3, FMO11P, MRPL32P1, RP11-753E22.3, RP11-344A7.1, AC013269.5, AC012306.2, RP1-267D11.1, RP11-483E23.5, AC018693.5, RPS10P21, RP11-120I21.3, AP1S2P1, ATP5MC1P8, NDUFA5P6, AC105443.2, AC007322.7,
AC151960.1, RP11-174C7.1, RBMY2HP, USP9YP32, USP9YP7, GOLGA6L16P, SSX19P, RP11-657G5.2, RP5-849L7.1, RP11-468N14.10, RP11-726G23.2, RP11-589C21.1, RP11-138A23.1, OR5M4P, RP11-408E5.8, RP11-467N20.11, UBE2FP2, ZNF886P, CTC-788C1.2, RP11-148O7.2, RP11-585K6.2, RP11-134C1.1, RP1-127L4.10, AC138647.1, HIGD1AP3,
RP5-891H21.1, CYCSP12, RPL29P29, RP4-668E10.2, RP11-216P16.4, AC097499.2, HSFY4P, RP11-185J20.2, RP11-960H2.1, SAPCD2P2, RP11-507A3.1, RP11-317O24.3, IGLC4, PRY, SOCS2P1, COX6CP5, RP11-817O13.1, DEFB112, RP11-373D7.1, RP11-746P2.6, RP11-1118M6.2, RP11-641A6.8, PIGPP4, AC009480.4, APOBEC3AP1,
RP11-781P14.3, CTD-2533K21.3, RP1-81D8.5, RP11-69H14.9, EIF4A3P1, RP11-388M20.7, TRAV9-1, RP11-324J13.3, PHKBP2, RP11-539D10.1, RP11-419M24.1, AC080002.1, USP9YP30, AC010518.2, RP11-321E2.10, POLR2LP1, IGHVIII-13-1, LPCAT2BP, AC090955.5, NDUFS5P4, HMGA1P7, OR4X1, RP11-791G16.5, OR7E159P, CYP4F36P,
RP1-32I10.11, CH17-212P11.6, OR4A1P, COX6B1P7, RP11-472F19.1, RARRES2P8, GPN3P1, KRTAP19-7, NPAP1P7, AC000111.5, RP1-60G11.1, PRYP1, RP1-203C2.2, CRIP1P1, TPRX1P1, RP5-901A4.4, RBM22P6, RP11-719C20.1, TSPY13P, DUXAP5, DEFB115, RP11-432M8.14, AC016907.2, RP11-496I2.7, AC004941.5,
POM121L13P, CDY3P, IGHVIII-20-2, FAM166AP9, RP11-265D20.1, AC005626.3, IGHV3-54, OR8I1P, RFPL4AP7, RP11-100N3.2, RP11-107P7.1, RP11-468N14.1, PCMTD1P2, DUX4L1, DUX4L2, DUX4L3, DUX4L5, DUX4L6, AC073264.6, CTC-830E23.1, CTC-258N23.3, RP11-21G20.4, PGAM1P13, AC018696.4, CH17-333M13.2,
RP11-355B11.1, ZYG11AP1, CYP2C56P, TXNL1P1, HSPE1P23, IGLJ6, OR7A18P, FGF3, DEFA7P, RPL22P5, AC112719.1, NDUFB4P7, RP11-536C10.22, MTATP6P30, TAAR2, AC006133.3, RP11-252O18.2, IGHVII-22-1, AC011233.2, RP11-68D16.1, U66059.29, RP11-1236K1.11, RP11-107P7.2, RP11-432M8.16, RP11-448K10.1,
RP11-179H18.8, TRAV31, CTD-2151A2.3, PRY2, RP11-639F1.2, IGLJ4, RPS6P12, AC010975.2, RP11-340I6.11, CTD-2008P7.7, CTD-2356P16.6, IFNL4P1, ZNF123P, RP11-90P16.2, RP11-600G3.1, ATP5F1EP1, CTC-661I16.2, RP5-1136G13.1, CHEK2P4, RP11-468N14.7, RP13-644M16.3, RP11-618I10.3, PTMAP6, RP11-843B15.1, AC114755.5,
RP11-461O14.3, RP11-275A14.1, COX5BP8, RP11-626I20.2, AC011753.6, RP5-1014O16.1, IGLJ5, IGKV3D-31, RP11-424E7.5, RP11-317P15.6, AC092628.3, MTND4P17, RP11-846F4.14, OR4X7P, HIGD1AP2, RP11-762J3.1, AC087651.2, AC087392.1, RP11-413N13.1, TSPY7P, RP11-472F14.4, RBMY1KP, AC010731.6, OR2AQ1P, SNRPEP8,
IGKV2OR2-2, AP000403.3, AC098817.5, C2orf69P1, IGLVVI-25-1, PRSS3P4, RP11-432M8.20, RAB28P1, RPL19P1, AL591704.7, CTD-2151A2.2, FTLP13, IGLV3-15, ZNF92P1Y, ZNF114P1, OR10AK1P, RP11-160K17.1, RP3-433G13.1, IGLV3-4, AC068135.1, RP5-905H7.4, AC009237.6, RP11-472F21.1, RP11-554L12.2, AC006133.7
